Organism: Caenorhabditis elegans
Source: WormBase phenotype annotations

Genes whose perturbation gives this phenotype (31):
- mex-5 (Zinc finger protein mex-5): (RNAi) WBPaper00056424
- sqv-7 (UDP-sugar transporter sqv-7): (allele) WBPaper00003405
- sqv-8 (Galactosylgalactosylxylosylprotein 3-beta-glucuronosyltransferase sqv-8): (allele) WBPaper00003405
- aph-1 (Gamma-secretase subunit aph-1): (RNAi) WBPaper00056424
- gex-2 (Cytoplasmic FMR1-interacting protein homolog): (RNAi) WBPaper00056424
- lag-1 (Suppressor of hairless protein homolog): (RNAi) WBPaper00056424
- lin-26 (Transcription factor lin-26): (RNAi) WBPaper00056424
- atp-2 (ATP synthase subunit beta, mitochondrial): (RNAi) WBPaper00004813
- mex-3 (Growth-regulating factor;K Homology domain-containing protein): (RNAi) WBPaper00056424
- lit-1 (Serine/threonine kinase NLK): (RNAi) WBPaper00056424
- hmr-1 (Cadherin-related hmr-1): (RNAi) WBPaper00056424
- dsh-2 (DiSHevelled related): (RNAi) WBPaper00056424
- mom-2 (Protein mom-2): (RNAi) WBPaper00056424
- arx-3 (Actin-related protein 2/3 complex subunit): (RNAi) WBPaper00056424
- wrm-1 (Armadillo repeat-containing protein wrm-1): (RNAi) WBPaper00056424
- elt-1 (GATA-type domain-containing protein;Transcription factor elt-1): (RNAi) WBPaper00056424
- pal-1 (Homeobox protein pal-1): (RNAi) WBPaper00056424
- pop-1 (Protein pop-1): (RNAi) WBPaper00056424
- arx-1 (Actin-related protein 3): (RNAi) WBPaper00056424
- aps-1 (AP complex subunit sigma): (RNAi) WBPaper00056424
- ubc-12 (NEDD8-conjugating enzyme ubc-12): (RNAi) WBPaper00004363
- gapr-1 (Rho-GAP domain-containing protein): (RNAi) WBPaper00056424
- sqv-1 (UDP-glucuronate decarboxylase): (allele) WBPaper00003405
- let-502 (Rho-associated protein kinase let-502): (RNAi) WBPaper00056424
- let-4 (Leucine-rich repeat-containing protein let-4): (RNAi) WBPaper00056424
- let-19 (Mediator of RNA polymerase II transcription subunit 13): (RNAi) WBPaper00056424
- die-1 (C2H2-type domain-containing protein): (RNAi) WBPaper00056424
- sqv-2 (Beta-1,3-galactosyltransferase sqv-2): (allele) WBPaper00003405
- nuo-1 (NADH dehydrogenase): (RNAi) WBPaper00004813
- sqv-4 (UDP-glucose 6-dehydrogenase): (allele) WBPaper00003405
- rhr-1 (Ammonium transporter AmtB-like domain-containing protein): (RNAi) WBPaper00027209

Phenotype: comma arrest emb
Cessation of development during the middle stage in embryogenesis of the worm in which the embryo is slightly folded within the eggshell (Wormatlas).
Identifier: WBPhenotype:0000367
Parent terms: is a early elongation arrest
